Transcription factor: ZNF142 (zinc finger protein 142)
Species: Homo sapiens
Database: TransmiR v3, ChIP-seq

Level 1: binding at a predicted promoter (28):
- hsa-mir-551b
- hsa-mir-4734
- hsa-mir-3648-2
- hsa-mir-1199
- hsa-mir-4746
- hsa-mir-6516
- hsa-mir-4514
- hsa-mir-3180-4
- hsa-mir-5690
- hsa-mir-153-1
- hsa-mir-648
- hsa-mir-7-3
- hsa-mir-1302-10
- hsa-mir-4503
- hsa-mir-12132
- hsa-mir-10399
- hsa-mir-1302-3
- hsa-mir-10396a
- hsa-mir-9851
- hsa-mir-626
- hsa-mir-564
- hsa-mir-6835
- hsa-mir-12136
- hsa-mir-486-1
- hsa-mir-6859-2
- hsa-mir-4793
- hsa-mir-4731
- hsa-mir-1234

Level 2: binding at a promoter supported by high-throughput data (46):
- hsa-let-7a-1
- hsa-let-7d
- hsa-let-7f-1
- hsa-mir-1253
- hsa-mir-1273d
- hsa-mir-1292
- hsa-mir-193a
- hsa-mir-196b
- hsa-mir-2909
- hsa-mir-3116-1
- hsa-mir-3121
- hsa-mir-340
- hsa-mir-365b
- hsa-mir-3680-1
- hsa-mir-4323
- hsa-mir-4485
- hsa-mir-4707
- hsa-mir-4720
- hsa-mir-4725
- hsa-mir-4726
- hsa-mir-4748
- hsa-mir-5001
- hsa-mir-5009
- hsa-mir-5094
- hsa-mir-555
- hsa-mir-558
- hsa-mir-601
- hsa-mir-6070
- hsa-mir-638
- hsa-mir-640
- hsa-mir-6511b-2
- hsa-mir-6512
- hsa-mir-6726
- hsa-mir-6727
- hsa-mir-6735
- hsa-mir-6755
- hsa-mir-6781
- hsa-mir-6793
- hsa-mir-6848
- hsa-mir-6849
- hsa-mir-6859-3
- hsa-mir-6869
- hsa-mir-6882
- hsa-mir-7110
- hsa-mir-7150
- hsa-mir-939
